# Isolated Microphthalmia with Coloboma 3

Organism: Rattus norvegicus
Source: Rat Genome Database disease ontology annotations
Evidence codes: ISO sequence orthology

Genes annotated directly (1):
- Vsx2 (visual system homeobox 2): ISO from CTD; ISO from OMIM; ISO from ClinVar PMID:21976963

Identifier: DOID:9005041
Synonyms: MCOPCB3; Microphthalmia, Colobomatous, Isolated 3
Parent terms: is a Isolated Microphthalmia with Coloboma
